Organism: Homo sapiens
Source: singleCellBase
Tissue: Lung

Markers, PMID 32385277 (4):
OLIG2 CLDN11 OLIG1 MOG

Cell type: Oligodendrocytes, Lung
Papers: Single-cell RNA sequencing demonstrates the molecular and cellular reprogramming of metastatic lung adenocarcinoma
